GO term: carbon-carbon lyase activity
Species: Canis lupus familiaris
Database: Gene Ontology annotations
Description: Catalysis of the cleavage of C-C bonds by other means than by hydrolysis or oxidation, or conversely adding a group to a double bond.
Identifier: GO:0016830
Parent terms: is a lyase activity
Child terms with annotated genes: carboxy-lyase activity (30); aldehyde-lyase activity (10); oxo-acid-lyase activity (6); GTP 3',8'-cyclase activity (1)
Aspect: molecular function
Evidence codes: IEA electronic annotation

Genes annotated directly: enables, IEA (10):
DDC, LOC483960, GAD2, GAD1, PDXDC1, HACL1, SGPL1, CSAD, GADL1, HDC

Further genes annotated to more specific terms (38):
- PAICS (phosphoribosylaminoimidazole carboxylase and phosphoribosylaminoimidazolesuccinocarboxamide synthase)
- AZIN1 (antizyme inhibitor 1)
- GOT1 (glutamic-oxaloacetic transaminase 1)
- FAHD1 (FAH domain containing oxaloacetate decarboxylase 1)
- ALDOC (aldolase, fructose-bisphosphate C)
- URAD (ureidoimidazoline (2-oxo-4-hydroxy-4-carboxy-5-) decarboxylase)
- PCK1 (phosphoenolpyruvate carboxykinase 1)
- HOGA1 (4-hydroxy-2-oxoglutarate aldolase 1)
- COQ4 (coenzyme Q4)
- SHMT2 (serine hydroxymethyltransferase 2)
- AMD1 (adenosylmethionine decarboxylase 1)
- GGCX (gamma-glutamyl carboxylase)
- MVD (mevalonate diphosphate decarboxylase)
- A0A8I3S562
- A0A8I3NXQ5
- UMPS (uridine monophosphate synthetase)
- ACMSD (aminocarboxymuconate semialdehyde decarboxylase)
- DDT (D-dopachrome tautomerase)
- PPCDC (phosphopantothenoylcysteine decarboxylase)
- UXS1 (UDP-glucuronate decarboxylase 1)
- NPL (N-acetylneuraminate pyruvate lyase)
- A0A8I3PHH5
- PCK2 (phosphoenolpyruvate carboxykinase 2, mitochondrial)
- ACOD1 (aconitate decarboxylase 1)
- ECHDC1 (ethylmalonyl-CoA decarboxylase 1)
- MLYCD (malonyl-CoA decarboxylase)
- LOC479708 (S-adenosyl-L-methionine-dependent tRNA 4-demethylwyosine synthase TYW1)
- ALDOB (aldolase, fructose-bisphosphate B)
- DERA (deoxyribose-phosphate aldolase)
- PISD (phosphatidylserine decarboxylase)
- MOCS1 (molybdenum cofactor synthesis 1)
- THA1 (threonine aldolase 1)
- UROD (uroporphyrinogen decarboxylase)
- ALDOA (aldolase, fructose-bisphosphate A)
- CLYBL (citramalyl-CoA lyase)
- HMGCL (3-hydroxy-3-methylglutaryl-CoA lyase)
- HMGCLL1 (3-hydroxy-3-methylglutaryl-CoA lyase like 1)
- ODC1 (ornithine decarboxylase 1)
